Organism: Homo sapiens
Source: Harmonizome dataset NURSA Protein-Protein Interactions
Set type: interacting protein
Association: protein-protein associations by co-occurrence of proteins in complexes recovered using IP-MS
Measurement: protein complex by immuno-precipitation followed by mass spectrometry

Genes (2):
YEATS4, DMAP1

Gene list: VPS72
vacuolar protein sorting 72 homolog (S. cerevisiae). The protein encoded by this gene is a shared subunit of two multi-component complexes, the histone acetyltransferase complex TRRAP/TIP60 as well as the chromatin remodeling SRCAP-containing complex. The TRRAP/TIP60 complex acetylates nucleosomal histones important for transcriptional regulation, double strand DNA break repair and apoptosis. The SRCAP-containing complex catalyzes the exchange of histone H2A with the histone variant Htz1 (H2AFZ) into nucleosomes. This protein may be responsible for binding H2AFZ, which has a role in chromosome segregation. This protein may also have a role in regulating long-term hematopoietic stem cell activity. Alternative splicing results in multiple transcript variants that encode different protein isoforms. [provided by RefSeq, Aug 2012] (NCBI Entrez Gene Database, 6944)
Link: http://www.ncbi.nlm.nih.gov/gene/6944
